regulation of vascular endothelial growth factor signaling pathway
Bos taurus, Gene Ontology annotations

Any process that modulates the frequency, rate or extent of vascular endothelial growth factor signaling pathway.

Identifier: GO:1900746
Synonyms: regulation of vascular endothelial growth factor signalling pathway; regulation of VEGF signaling; regulation of VEGF-activated signaling pathway
Parent terms: is a regulation of signal transduction; is a regulation of cellular response to vascular endothelial growth factor stimulus
Regulates: regulates vascular endothelial growth factor signaling pathway
Child terms with annotated genes: negative regulation of vascular endothelial growth factor signaling pathway (7); positive regulation of vascular endothelial growth factor signaling pathway (7)
Aspect: biological process
Evidence codes: IBA biological aspect of ancestor; IEA electronic annotation; ISS sequence or structural similarity

Genes annotated directly (3):
- CD63 (CD63 molecule): involved in, ISS; IBA
- G5E5G7: involved in, IBA
- DLL1 (delta like canonical Notch ligand 1): involved in, IEA

Further genes annotated to more specific terms (14):
ADAMTS3, ADGRG1, ANGPT1, CADM4, CCBE1, DAB2IP, EMILIN1, GREM1, HRG, ITGA5, PIK3CB, PROX1, SMOC2, SPRY2
